primary methylamine oxidase activity
Schizosaccharomyces pombe, Gene Ontology annotations

Catalysis of the reaction: a primary methyl amine + H2O + O2 = an aldehyde + H2O2 + NH4+.

Identifier: GO:0008131
Synonyms: primary-amine:oxygen oxidoreductase (deaminating) activity
Parent terms: is a monoamine oxidase activity
Child terms with annotated genes: D-amino-acid oxidase activity (1)
Aspect: molecular function
Evidence codes: IBA biological aspect of ancestor; IDA direct assay; IEA electronic annotation; ISS sequence or structural similarity

Genes annotated directly (2):
- cao1 (Cu(2+) amine oxidase Cao1): enables, IDA PMID:16946276; IDA PMID:18723604; IDA PMID:21828039; IEA; 1 more
- cao2 (Cu(2+) amine oxidase-like protein Cao2): enables, ISS

Shown not to apply (1):
- cao2 : enables, IDA PMID:18723604

Further genes annotated to more specific terms (1):
dao1
